Organism: Mus musculus
Source: Enrichr library MGI Mammalian Phenotype Level 4 2024
Set type: genes associated with a phenotype
Resource: http://www.informatics.jax.org/

Genes (16):
Brd2 Cmip Col4a2 H13 Hoxa3 MORC2 Nkx2-1 Pax3 Pax8 Polb Prop1 Serp1 Setd5 Sh3pxd2a Tpo Tshr

Gene list: Small Thyroid Gland MP:0002951
